# oxoglutarate dehydrogenase deficiency

Organism: Xenopus laevis
Source: Alliance of Genome Resources disease annotations
Evidence codes: IEA electronic annotation

An amino acid metabolic disorder that is characterized by infantile and pediatric onset basal ganglia-associated movement disorders, hypotonia, developmental delays, ataxia, and seizures and that has material basis in homozygous mutation in the oxoglutarate dehydrogenase gene (OGDH) on chromosome 7p13.

Associated genes (2):
- ogdh.L (oxoglutarate dehydrogenase L homeolog): implicated via orthology, IEA based on OGDH (Hsa)
- ogdh.S (oxoglutarate dehydrogenase S homeolog): implicated via orthology, IEA based on OGDH (Hsa)

Identifier: DOID:0081326
Synonyms: 2-alpha-ketoglutarate dehydrogenase deficiency; 2-ketoglutarate dehydrogenase deficiency; alpha-ketoglutarate dehydrogenase deficiency; ALPHA-KGD DEFICIENCY; OGDHD; OGDH-RELATED DISORDER
Parent terms: is a autosomal recessive disease; is a amino acid metabolic disorder
